Gene set: abnormal hair laboratory examination
Species: Homo sapiens
Database: Harmonizome dataset HPO Gene-Disease Associations
Link: http://compbio.charite.de/hpoweb/showterm?id=HP:0003328
Set type: phenotype
Association: gene-phenotype associations by mapping disease genes to disease phenotypes
Measurement: association by data aggregation

Genes (15):
- KRT85 (keratin 85)
- ST14 (ST14 transmembrane serine protease matriptase)
- CDH3 (cadherin 3)
- ASL (argininosuccinate lyase)
- SKIC3 (SKI3 subunit of superkiller complex)
- SKIC2 (SKI2 subunit of superkiller complex)
- WRN (WRN RecQ like helicase)
- FOXE1 (forkhead box E1)
- TP63 (tumor protein p63)
- NECTIN1 (nectin cell adhesion molecule 1)
- HR (HR lysine demethylase and nuclear receptor corepressor)
- MPLKIP (M-phase specific PLK1 interacting protein)
- BCS1L (BCS1 ubiquinol-cytochrome c reductase complex chaperone)
- DSG4 (desmoglein 4)
- NECTIN4 (nectin cell adhesion molecule 4)
